Gene set: precentral gyrus, right, bank of the central sulcus
Species: Homo sapiens
Database: Harmonizome dataset Allen Brain Atlas Adult Human Brain Tissue Gene Expression Profiles
Set type: tissue
Association: gene-tissue associations by differential expression of gene across tissues
Measurement: gene expression by microarray

High expression (229):
ADAMTS10, DMRT3, MAST4, HES6, LIPI, SH2D1B, GPR20, BCL2L2, STX1B, LTB, ETV4, EVC, THEMIS, DIRAS1, TEKTIP1, NPBWR2, TEX47, CSN1S1, LINC00545, ITGA11, TRMT10A, FLJ45079, TIRAP, SOST, SPATA31C1,
OR2AK2, ANKRD62, TAF4B, PTPN14, WDR4, EFNA5, SIK2, TMT1B, PRPF40B, DPP4, POU3F1, ASPNAT, DSCAML1, LOC200726, CD93, CCL16, CNTNAP1, SACK1D, SDK1, A4GALT, DCPH1, LOC100130811, STAC2, OVOL2, ATG16L1,
FERRY3, MPC2, TMOD2, RANBP2, TMEM184B, GLYATL2, IPO7, PIK3CA, CRYBB1, DTL, FAM78A, FOCAD, VWA2, PIK3CG, PP12613, BRI3BP, CS, TTC28, LINC01102, ELFN1, GAS2L2, KCNJ8, GRID1, GID4, CCER2,
PCDHB11, LCP2, BCAP29, RCOR2, ATP2B2, NFAT5, ZNF425, EML6, TFRC, GOPC, ACSL6, ATP6AP1L, MDN1, EIF4G3, TRIAP1, ANAPC1P1, TECTA, GLUL, CORO6, SLC45A4, LCN1, OR2V2, ARFGAP1, PHLDB2, PPP1R13B,
CYP2F1, DNAI2, PRCC, ANKRD27, TESPA1, CACNA1D, ARHGAP26, PRDM16, SLC25A12, ZBTB21, UBL4B, KTN1-AS1, LAIR2, PSCA, PLEKHA6, LIMK1, CNTFR, OSBPL3, SCN8A, TNNT2, MUC20, HHAT, RNF157, ALDH3A1, SLC25A51P1,
DUXAP10, LGALS2, SH3BP5L, NR1I3, BICDL2, LYPD5, RGPD4, JDP2, CEP63, ADD1, SLC12A5, BMP8B, POU6F2, LINC00622, WNT3A, PDP2, TACC2, LOC730101, HGF, ANKRD18DP, LOC441601, NOX4, RRP12, SMYD2, MOCS3,
SFXN5, ADAM23, BMS1P12, APP, PCDHB9, SEMA7A, NF2, IQSEC1, MAPK8IP3, YWHAH-AS1, CD99L2, PEX5L, ZNF35, DLST, ADGRL2, RLIG1, DIP2A, OSTN, VSTM1, PFDN6, GATC, GFRA2, OR13C4, TINAGL1, ATP2B3,
RALB, COL24A1, WNT7A, ENPP5, MOGAT1, HCN1, MKI67, GCC2, ZNF106, WDR55, SLC12A7, NAPA, PTPRE, SLC13A5, ITGA7, GLT1D1, HUNK, CDK14, MAGI3, ARFGEF2, MFN2, ASPDH, LRRC14, GRIK4, DAXX,
RASGRF1, MAGEE1, TMEM127, CDK1, TAF13, VCX3A, DNAJC16, RPUSD1, QTMAN, WNT6, MCF2L-AS1, DNAI1, IL7R, FAM30A, ARHGAP11A, CORO2B, FGFR1OP2, HECW1, LOC728637, ISLR, PDIA6, CAMTA2, CNST, TIGAR, POLDIP2,
DUX4L15, TRIM45, ST3GAL1, TTLL11

Low expression (503):
ZNF319 H1-6 ITGAM EPHA8 HLA-DMB IL1B MSH5 LAIR1 PSMB11 LINC02381 C1QA DEFB121 OR8G2P ALOX5 RPL13AP17 FCER1G LY86 EVPLL CD300A ASB9 HSPA6 PYCARD DHRS4L1 HLA-DRB5 OR8B12
HLA-DQA1 ADORA3 MRC2 WDR25 MS4A7 CLEC17A TCEANC HLA-DRA CYBB PKN1 HOXB4 CFAP97 OR5A1 SRSF10 GPR34 HLA-DOB AGBL3 TREM2 TAS2R1 PRR21 APOBEC3G HLA-DOA SPPL2C OR10A2 CD74
SERPINA1 B3GNT5 ZNF479 AK8 OR5H1 NXF2 SLC16A11 SYK IL20RB TNMD KRT32 SNAI3 C3 CELA2A ANG AIF1 ZNF407-AS1 CSH1 FLJ38576 ZNF765 CFAP68 GLYATL1P4 NXF5 MTHFD1L TMEM40
TMC8 LCN12 ARHGAP45 LINC00334 OR13A1 KTI12 ADAM29 KCNE2 F9 PPBP HLA-DRB1 FLJ44635 FLJ37035 UPK2 SCIN SLC22A1 C19orf48P RNASEH2A MGMT DEPDC1B TMEM18 COL6A5 MYL9 PIGV IRF5
CD163 LINC00921 LSM7 SPNS3 STGC3 TNFRSF8 FOLR2 LDHC SPATA32 MS4A6E BAALC-AS2 RASAL3 C5AR1 MFAP4 TMCO4 NCKAP5L CMTM2 HLA-DMA PLA2G1B PRDM6 GAFA1 OR10P1 CYSLTR1 NLRP1 FAM24B
IL18 SLC27A3 LBX2 PKLR KLHL29 ANKRD22 C1orf226 HLA-DPA1 LYVE1 TPT1P8 SUSD3 TASL NLRP6 PIWIL4 HLA-K CR2 UNG ZNF2 ZFPL1 SLIRP-OT1 RBM3 TAAR8 MTHFS DEFB4A LINC00847
OLFML3 HEATR6 PLOD1 NCKAP1L CATSPERE CD19 TXNRD3 AGBL5 HOXD8 IL37 CXCL17 RAB33B OR1J4 TEX9 C7 EPB42 PRSS36 CCL24 C1QB FAM76A TRAPPC2L FBXL22 ALPG BPNT1 ASF1B
CTSG CCDC148 LOC643085 OR6T1 CPA4 KCNMB1 PRM1 FCN3 PYDC1 OR10V1 LILRB4 ITPRIP GOLT1A RHBDF2 SBDSP1 HCG22 DEFB123 NSUN7 ZAR1L NYNRIN GABARAP TNFSF14 HMGB4 TBCA SSR4P1
ADAMDEC1 PRIM2 FCGR3A RAB27A KCNH2 ARVCF PATE3 LAPTM5 PALD1 LINC02877 NME4 TBCB IFNL2 CREG1 PSME2 FCGR1BP OR6C2 GP1BA OR1F2P DCLRE1B LOC286359 BTBD18 CYP24A1 CYP2D7 GBA3
CD1B IL31 DIRC1 FAT2 LILRB2 ZNF705A LRCH2 HOXD9 LIPG CACNG1 SPRR2C OR7C2 HLA-L RBM8A TMEM174 GJA8 DHRS4 CCR5 TOGARAM2 ZNF274 HK2 CDC25A RGS22 SMCHD1 ITGB2
LOC100128843 PROKR1 AOC3 OR4K1 GATA6 CYTL1 ESM1 OTULINL CSF2RB TBC1D20 FRA10AC1 NKAIN1 LRG1 TSPAN11 CRADD ZNF812P LOC647030 SSU72P1 TMEM129 ADAM7 CYP2A13 AMBP ACOT12 NEBL-AS1 FUT7
C2 OR2T1 CGB5 ZNF730 HLA-DRB4 COXFA4L2 NUB1 MYCL CETN3 SEMG1 POLR2J4 DPH6 TELO2 RPL17P50 CPS1-IT1 KRTAP2-1 ITGB7 PSMA2 TMEM14EP ITGBL1 FPR2 MSMP OR6Q1 SAMD10 WFDC3
HASPIN LACTBL1 KRTAP5-4 NKX2-5 MSLN TIPE2 TBATA CD164L2 VSIG4 MRGPRE LCE6A CYP3A43 FCGR1A PRSS58 DHX58 FHIP2B CRACR2B RETNLB PTAFR TLR5 ZNF678 GORASP1 PEAR1 ARB2A TMEM86A
MS4A4A TRIM64EP RPL12 ALYREF ACP5 SAPCD1 MACROH2A1 MYO1F TLR6 NFU1 SPATA31J1 CCIN OR4C15 GEMIN8P4 LY9 IRF6 GZMA SLC7A7 LOC124685 LINC00029 FAM114A1 COMMD6 CD33 OR10H1 CD247
IL6 OR10G2 COPE LOC644794 C11ORF48 ADAM28 LOC100132977 PDCD4 BUD13 APBB1IP SERTAD3 COL8A2 PLA2G2C NCR3 NAPSB TSPY1 SRSF6 NLRP9 OR5V1 CLDN16 DNAJC12 SERPINB2 ANKRA2 UGT2B10 TFG
DLK1 P2RY8 H3C11 HMGA2 SLC18A1 OR4D2 NSA2 OTUD4 OR4K2 MAF SPRR3 ARPC3P3 LOC392145 PHC3 TLR10 MRPL11 PLK4 GALK1 CD83 KRTAP3-1 TFAMP1 EIF5AL1 HFM1 DEFB129 TFPI2
LOC401242 CASP1 RGS10 OR51S1 SLC25A39 ITGAX ADGRF2P ORC3 ITIH3 SLC30A6 DNAJB7 LOC646999 CITED4 TCEA3 TSGA10IP SNRPCP2 ACP3 OR11A1 LOC439933 IL27 ZC4H2 OR2B2 SCGB1D1 DNAAF8 MSI1
CD300LB OR4A47 CLDN22 CENPC SLC10A5 UFD1 MAD2L2 DIABLO PLCXD3 BMP10 SLC14A2 STYXL2 SCNM1 RPL24 GPX5 NFKBID RASGRP4 ZFP90 HSD17B14 LAX1 FUCA1 CDIPTOSP HPGDS KRTAP23-1 LAT2
CCR1 AADACL3 RGS18 APAF1 TFF2 LCAT KRT18P65 TMEM82 LINC02076 PELI1 PROM2 MAP3K19 HMGN1 ATP4B PINLYP RPL14 FPR1 NPM1P39 SEC14L4 OTOF IKZF1 OR6C65 HNF1A-AS1 OR8H3 ZNF525
DERL2 ALOX12B SLC37A4 DBP CLEC7A DOLK ZNF569 APBA3 HNRNPC LST1 F5 KRT18 RAD17 MAP1LC3C C4A IFNA1 LOC100130100 SLC5A12 FAM3D PLA2G15 ADORA2A-AS1 HEBP1 PODNL1 TTC7A HLA-DPB1
CLEC4A BCL2A1 LINC00602
